Organism: Canis lupus familiaris
Source: Gene Ontology annotations
Aspect: molecular function
Evidence codes: IEA electronic annotation; ISS sequence or structural similarity

Genes annotated directly (3):
- HRAS (HRas proto-oncogene, GTPase): enables, IEA
- PDGFRA (platelet derived growth factor receptor alpha): enables, IEA
- PDGFRB (platelet derived growth factor receptor beta): enables, IEA; ISS

GO term: phospholipase C activator activity
Binds to and increases the activity of the enzyme phospholipase C.
Identifier: GO:0160185
Parent terms: is a phospholipase activator activity
